regulation of helicase activity
Homo sapiens, Harmonizome dataset GO Biological Process Annotations 2023

Any process that modulates the frequency, rate or extent of helicase activity. (Gene Ontology, GO_0051095)

Link: http://amigo.geneontology.org/amigo/term/GO_0051095
Set type: biological process
Association: gene-biological process associations from curated gene annotations
Measurement: association by literature curation

Genes (9):
IFIT1, MSH2, MSH3, SIRT1, SSBP1, POT1, MSH6, TP53, CHTOP
